GSK317315A
Homo sapiens, DSigDB

Evidence: kinase inhibitor profiling, GSK panel

Targets (1):
- PLK1 (polo like kinase 1): 3.05% of control activity at 0.1uM; 0.81% of control activity at 1uM
